Gene set: SLC29A1
Species: Homo sapiens
Database: Enrichr library BioPlex 2017
Set type: proteins that physically interact with the named protein or belong to its complex
Resource: http://bioplex.hms.harvard.edu/

Genes (17):
SLC22A9, HTR3A, APLNR, CHRM4, FPR2, ADGRE5, GNB2, SIGLECL1, UPK1A, SLC18A1, ADGRG5, SRC, SLC39A12, PTGIR, SLC22A16, GPR21, SLC17A2
